GO term: efferent axon development in posterior lateral line nerve
Species: Danio rerio
Database: Gene Ontology annotations
Description: The process whose specific outcome is the progression of an efferent axon in the posterior lateral line nerve over time from its formation to the mature structure. This process includes axonogenesis and pathfinding of the efferent axons in the posterior lateral line nerve.
Identifier: GO:0048929
Parent terms: is a efferent axon development in a lateral line nerve; part of posterior lateral line nerve development
Aspect: biological process
Evidence codes: IMP mutant phenotype

Genes annotated directly (2):
- kifbp (kinesin family binding protein): acts upstream of or within, IMP PMID:18192286
- nsfa (N-ethylmaleimide-sensitive factor a): acts upstream of or within, IMP PMID:16875686
